SNX13 (Homo sapiens): relations recorded in MSigDB transcription factor motif sets

SNX13 has its expression controlled by E2F1; EBF2; FOXD1; FOXF2; YY1; ZEB1.